# thermotolerance reduced WBPhenotype:0001090

Organism: Caenorhabditis elegans
Source: WormEnrichr library RNAi Phenotypes WormBase 2018
Set type: genes associated with a phenotype

Genes (19):
hsp-16.20, abu-1, hsp-60, ubl-5, tps-2, uba-1, dve-1, xbp-1, arl-3, lea-1, hsp-6, abu-11, pugs-2, daf-18, daf-16, hsf-1, ubq-1, tps-1, hsp-16.21
